Organism: Homo sapiens
Source: miEAA, miRTarBase mature

microRNAs (79):
hsa-miR-1229-3p, hsa-miR-1236-3p, hsa-miR-1266-5p, hsa-miR-1269a, hsa-miR-1269b, hsa-miR-1288-3p, hsa-miR-1292-5p, hsa-miR-146a-5p, hsa-miR-146b-5p, hsa-miR-183-5p, hsa-miR-186-5p, hsa-miR-18a-3p, hsa-miR-192-5p, hsa-miR-1972, hsa-miR-204-3p, hsa-miR-214-3p, hsa-miR-215-5p, hsa-miR-25-3p, hsa-miR-29a-3p, hsa-miR-29b-3p, hsa-miR-29c-3p, hsa-miR-3133, hsa-miR-3136-5p, hsa-miR-3179, hsa-miR-3202,
hsa-miR-342-3p, hsa-miR-345-5p, hsa-miR-3619-5p, hsa-miR-3622b-5p, hsa-miR-3663-3p, hsa-miR-370-3p, hsa-miR-423-5p, hsa-miR-4251, hsa-miR-4270, hsa-miR-4283, hsa-miR-4290, hsa-miR-4291, hsa-miR-4439, hsa-miR-4441, hsa-miR-4471, hsa-miR-4513, hsa-miR-4515, hsa-miR-4518, hsa-miR-4646-5p, hsa-miR-4717-5p, hsa-miR-4729, hsa-miR-4740-5p, hsa-miR-4747-5p, hsa-miR-4793-5p, hsa-miR-488-5p,
hsa-miR-500b-3p, hsa-miR-518a-5p, hsa-miR-5196-5p, hsa-miR-527, hsa-miR-5696, hsa-miR-577, hsa-miR-589-5p, hsa-miR-6085, hsa-miR-6510-5p, hsa-miR-670-5p, hsa-miR-6731-5p, hsa-miR-6752-3p, hsa-miR-6754-5p, hsa-miR-6760-5p, hsa-miR-6797-5p, hsa-miR-6813-5p, hsa-miR-6855-3p, hsa-miR-6857-3p, hsa-miR-6873-5p, hsa-miR-6882-3p, hsa-miR-6893-3p, hsa-miR-7153-5p, hsa-miR-761, hsa-miR-8059, hsa-miR-8074,
hsa-miR-8085, hsa-miR-877-3p, hsa-miR-922, hsa-miR-9500

microRNA set: KCTD15
